insig2
Homo sapiens, Harmonizome dataset GeneRIF Biological Term Annotations

insulin induced gene 2. The protein encoded by this gene is highly similar to the protein product encoded by gene INSIG1. Both INSIG1 protein and this protein are endoplasmic reticulum proteins that block the processing of sterol regulatory element binding proteins (SREBPs) by binding to SREBP cleavage-activating protein (SCAP), and thus prevent SCAP from escorting SREBPs to the Golgi. [provided by RefSeq, Jul 2008] (NCBI Entrez Gene Database, 51141)

Set type: biological term
Association: gene-biological term associations from literature-supported statements describing functions of genes
Measurement: association by literature curation

Genes (6):
FTO, APOB, INSIG2, ENPP1, PLIN1, INSIG1
